# polycystic kidney disease 1

Organism: Homo sapiens
Source: Rat Genome Database disease ontology annotations
Evidence codes: IAGP association of genotype and phenotype; IEP expression pattern; ISO sequence orthology; ISS sequence or structural similarity

A autosomal dominant polycystic kidney disease that has material basis in autosomal dominant inheritance of mutation in the PKD1 gene on chromosome 16p13.3.

Genes annotated directly (2):
- PKD1 (polycystin 1, transient receptor potential channel interacting): IAGP from ClinVar; IAGP from OMIM; IAGP from ClinVar PMID:10200984; 50 more
- MYC (MYC proto-oncogene, bHLH transcription factor): IEP PMID:19346236; ISO PMID:16449663

Identifier: DOID:0110858
Synonyms: adult polycystic kidney disease type 1; adult polycystic kidney disease, type I; APKD1; PKD1; polycystic kidney disease type 1; polycystic kidney type 1, autosomal dominant disease
Parent terms: is a autosomal dominant polycystic kidney disease
